# transcytosis

Organism: Danio rerio
Source: Gene Ontology annotations
Aspect: biological process
Evidence codes: ISS sequence or structural similarity

The directed movement of endocytosed material through the cell and its exocytosis from the plasma membrane at the opposite side.

Genes annotated directly (2):
- mfsd2aa (MFSD2 lysolipid transporter A, lysophospholipid a): involved in, ISS
- mfsd2ab (MFSD2 lysolipid transporter A, lysophospholipid b): involved in, ISS

Further genes annotated to more specific terms (1):
lrp1ab

Identifier: GO:0045056
Parent terms: is a vesicle-mediated transport; is a multicellular organismal process
Child terms with annotated genes: amyloid-beta clearance by transcytosis (1)
